severe congenital neutropenia
Homo sapiens, Harmonizome dataset DISEASES Text-mining Gene-Disease Association Evidence Scores

A neutropenia characterized by a maturation arrest of granulopoiesis at the level or promyelocytes and early onset of severe bacterial infections. (Human Disease Ontology, DOID_0050590)

Set type: disease
Association: gene-disease associations from automated text-mining of biomedical literature
Measurement: association by text-mining

Genes (77):
HAX1, CSF3R, G6PC3, ELANE, GFI1, LEF1, CSF3, JAGN1, ZC3H18, G6PC1, HCLS1, AP3B1, PAXBP1, LLGL2, VPS45, DLG2, CD34, SBDS, CEBPE, WAS, IL3, NLK, CISH, STAT3, CAMP,
GFI1B, USB1, SETBP1, STAT5A, ARHGDIB, STAT1, SRGN, FCGR1A, RUNX1, SRC, FLT3, JAK2, CARD9, TCIRG1, SLC45A2, LYN, LTF, KITLG, ARHGDIA, NAMPT, THPO, CSF2, SERPINB1, SOCS3, NR0B2,
SUZ12, TAFAZZIN, HCK, CXCR4, MPL, MAP2K3, SLC37A4, CEBPB, FBXW7, FCGR3A, GSK3B, IFNGR1, MEIS1, SULT2B1, BANF1, YWHAQ, PRKN, CSF1, BIRC5, EP300, STAT5B, RAC2, SLPI, ZBTB16, SIRT1,
ATP2A2, PBX1
